Relations of Homo sapiens IGHA1 in curated interaction databases, through Pathway Commons

IGHA1 interacts with ACOT8 (IntAct) [PMID 28514442]; ALB (IntAct) [PMID 15174051]; ALDH2 (IntAct) [PMID 28514442]; APC (IntAct) [PMID 16212417]; APOA1 (IntAct) [PMID 15174051]; APOC1 (IntAct) [PMID 15174051]; ARHGAP12 (IntAct) [PMID 28514442]; ATG5 (IntAct) [PMID 20562859]; CACNA2D2 (IntAct) [PMID 15174051]; CAV1 (IntAct) [PMID 17353931]; CCDC148 (IntAct) [PMID 28514442]; CCRL2 (IntAct) [PMID 28514442]; CDH1 (IntAct) [PMID 16212417]; CDK2AP1 (IntAct) [PMID 17353931]; CDK5RAP3 (IntAct) [PMID 17353931]; CHMP4C (IntAct) [PMID 15174051]; CKAP2 (IntAct) [PMID 15174051]; CLCA1 (IntAct) [PMID 20423149]; CLU (IntAct) [PMID 15174051]; CTR9 (IntAct) [PMID 15174051]; CTSL (IntAct) [PMID 15174051]; DDX17 (IntAct) [PMID 28514442]; DDX31 (IntAct) [PMID 28514442]; EAPP (IntAct) [PMID 28514442]; F13B (IntAct) [PMID 31159152].
IGHA1 interacts with FADD (IntAct) [PMID 30561431]; FCAR (IntAct) [PMID 12768205]; FCGBP (IntAct) [PMID 20423149]; FGA (IntAct) [PMID 15174051]; FHIP1A (IntAct) [PMID 34882091]; FN1 (IntAct) [PMID 15174051]; FN3KRP (IntAct) [PMID 28514442]; FRMD1 (IntAct) [PMID 28514442]; GDF10 (IntAct) [PMID 15174051]; GDPD1 (IntAct) [PMID 28514442]; GKN1 (IntAct) [PMID 28514442]; GTF2B (IntAct) [PMID 28514442]; GTPBP3 (IntAct) [PMID 15174051]; HAVCR1 (IntAct) [PMID 17229699]; HBM (IntAct) [PMID 28514442]; ICE2 (IntAct) [PMID 28514442]; IGHG1 (IntAct) [PMID 20423149]; IGKV2D-40 (IntAct) [PMID 15174051]; IGKV3-20 (IntAct) [PMID 15174051]; IGLC1 (IntAct) [PMID 15174051]; IGLV1-47 (IntAct) [PMID 15174051]; INPP5A (IntAct) [PMID 28514442]; ITPRID2 (IntAct) [PMID 28514442]; JUN (IntAct) [PMID 25609649]; KIR2DS2 (IntAct) [PMID 28514442].
IGHA1 interacts with KPNA4 (IntAct) [PMID 22810585]; KRT1 (IntAct) [PMID 15174051]; KRT10 (IntAct) [PMID 15174051]; KRT14 (IntAct) [PMID 15174051]; KRT9 (IntAct) [PMID 15174051]; LRRK2 (IntAct) [PMID 24725412]; MTREX (IntAct) [PMID 15174051]; NFKB1 (IntAct) [PMID 25609649]; NPB (IntAct) [PMID 28514442]; PARD3 (IntAct) [PMID 15174051]; PCK2 (IntAct) [PMID 28514442]; PIK3CA (IntAct) [PMID 34591612]; PLEKHG6 (IntAct) [PMID 28514442]; PLG (IntAct) [PMID 15174051]; PNMA1 (IntAct) [PMID 15174051]; POLL (IntAct) [PMID 28514442]; PRAP1 (IntAct) [PMID 28514442]; PRSS3 (IntAct) [PMID 15174051]; QTRT2 (IntAct) [PMID 15174051]; RCAN1 (IntAct) [PMID 28514442]; RCAN2 (IntAct) [PMID 28514442]; SERPIND1 (IntAct) [PMID 15174051]; SERTAD3 (IntAct) [PMID 15174051]; SLX4 (IntAct) [PMID 19596235]; SNRPF (IntAct) [PMID 28514442].
IGHA1 interacts with SNX27 (IntAct) [PMID 28514442]; SPEF2 (IntAct) [PMID 15174051]; STK4 (IntAct) [PMID 23386615]; TANK (IntAct) [PMID 30561431]; TBC1D19 (IntAct) [PMID 15174051]; TF (IntAct) [PMID 15174051]; TGM4 (IntAct) [PMID 15174051]; TIAM1 (IntAct) [PMID 15174051]; TMEM237 (IntAct) [PMID 28514442]; TSFM (IntAct) [PMID 28514442]; TTR (IntAct) [PMID 15174051]; UNC79 (IntAct) [PMID 15174051]; UQCRQ (IntAct) [PMID 28514442]; ZBBX (IntAct) [PMID 28514442]; ZCCHC17 (IntAct) [PMID 28514442]; ZNF491 (IntAct) [PMID 28514442].
IGHA1 is in a complex with IGKC (IntAct) [PMID 14681455, 20176268]; IGLC1 (IntAct) [PMID 14681455, 20176268]; IGLC2 (IntAct) [PMID 14681455, 20176268]; IGLC3 (IntAct) [PMID 14681455, 20176268]; IGLC6 (IntAct) [PMID 14681455, 20176268]; IGLC7 (IntAct) [PMID 14681455, 20176268].